Disease: X-linked Emery-Dreifuss muscular dystrophy 6
Species: Xenopus tropicalis
Database: Alliance of Genome Resources disease annotations
Description: An Emery-Dreifuss muscular dystrophy that has material basis in an X-linked recessive mutation of the FHL1 gene on chromosome Xq26.3.
Identifier: DOID:0070251
Synonyms: EDMD6; Emery-Dreifuss muscular dystrophy 6; X-Linked Myopathy with Postural Muscle Atrophy; XMPMA
Parent terms: is a X-linked recessive disease; is a Emery-Dreifuss muscular dystrophy
Evidence codes: IEA electronic annotation

Associated genes (1):
- fhl1 (four and a half LIM domains 1): implicated via orthology, IEA based on FHL1 (Hsa)
